Gene list: Spermatocytic Seminoma
Species: Homo sapiens
Database: Harmonizome dataset DisGeNET Gene-Disease Associations
Link: https://www.disgenet.org/browser/0/1/0/C0334517
Set type: disease
Association: gene-disease associations curated from genetic association studies
Measurement: genetic association by data aggregation from genome-wide association and other genetic association studies

Genes (9):
DDX4 DMRT1 FGFR3 HRAS NR5A1 POU2F2 QPCT SAGE1 SLC22A2
